Organism: Homo sapiens
Source: miEAA, miRTarBase mature

microRNAs (17):
- hsa-miR-4680-5p
- hsa-miR-6829-3p
- hsa-miR-6778-3p
- hsa-miR-6800-3p
- hsa-miR-6790-3p
- hsa-miR-378a-5p
- hsa-miR-764
- hsa-miR-4635
- hsa-miR-6836-3p
- hsa-miR-125a-3p
- hsa-miR-640
- hsa-miR-6791-3p
- hsa-miR-7158-3p
- hsa-miR-3934-5p
- hsa-miR-6821-3p
- hsa-miR-203b-3p
- hsa-miR-5001-3p

microRNA set: ZNF517
